Transcription factor: ZNF691 (zinc finger protein 691)
Species: Homo sapiens
Database: ChEA3 tissue library, heart
Content: genes co-expressed with the factor in samples of this tissue

Co-expressed genes (300):
ELP5 IFT43 PHF5A ATRAID METTL25B PSME2 CDPF1 PITHD1 GARIN5A LAMTOR4 POLR2G EID2B NECAP1 ZNF263 PRCC CA5BP1 PIH1D1 TMEM69 BABAM1 METTL23 POP4 EBP MRPL27 COMMD9 PPFIA3
RPP30 XRCC6 PDCL3 PEX19 TOR2A PMS2P1 ATG13 RNF181 ZNF821 KRT10-AS1 GTF2B GCDH ZNF830 TAF6L TIMM8A TTC9C RP11-266L9.4 B9D2 TAF11 NPRL2 ELP6 ODAD4 RAB2B C14orf119 SNRPC
PHOSPHO2 TMEM179B NDUFA2 BUD13 ZFAND1 NOSIP QRICH1 MRFAP1 TMEM253 SLC25A19 BOLA1 SAP30 SUGP1 C11orf98 TMEM177 ZNF317 PDCD7 ERH TMEM60 FASTKD4 HSD17B7 AFG2B C11orf58 TENT4A GMPR2
USF1 TGDS MGME1 PAOX CREB3L4 TMEM186 EAPP MRPL2 COA3 CCDC51 SPRTN TSFM PMS2P4 VRK3 MED31 EFTUD2 VPS25 ST20-MTHFS MRPL45 JMJD7 MEPCE POLR2C ZSCAN21 MED20 PFDN6
TMEM198 RPS13 ZC2HC1C BIN3 MED26 EEF1B2 ZNF408 C2orf76 SWI5 APTX DNAJC17 DPY30 CCNK CCDC134 POLDIP3 RPL27 DNAAF2 POLE3 NAGA CCDC163 SRP54 ATF4P4 TAF9 PEX2 ATG4B
IP6K2 SSR4P1 ZSCAN16 METTL14 TIMM44 TRMT10A MFAP1 ZBED8 STYXL1 GRID2IP CLP1 FIZ1 EXOSC2 TMEM187 C20orf96 HMBS ZNF77 RNF25 ZNF599 SLU7 LTA4H AAAS ING4 DDX39B NXT2
BAK1 SSBP1 IFT57 ENOPH1 IST1 B9D1 TTLL9 PTGES3L-AARSD1 SNX17 MAGEE1 RTCB ADH5 PFDN1 OARD1 TYW1 G6PC3 MPV17L2 WDR20 GPKOW CIAO2A RPS25 CHST8 TBCC ZNF890P RP11-54D18.2
PDZD11 CDADC1 GDF9 AKR1A1 RPA2 BRD2 U2AF1L4 OXLD1 TCEAL8 MTERF2 SERF1B SEC24C ZNF887P DUSP11 DPH2 SERTAD3 NTN5 CDC23 TARS2 XRCC6P2 RP11-564A8.4 FASTKD3 EXOSC7 MRPS28 ASCC1
OSGEP MOSPD3 NAP1L5 BOLA2B STAU1 UBIAD1 TYW1B KATNA1 CSTF2T FBXL12 RNF43 ERCC3 SLC7A6OS MED30 ATXN7L1 WDR5 NUP62 DHPS POLL ETV2 RBM14-RBM4 DIDO1 SNRPA IGBP1 EMC8
RSL1D1 IMP4 KANSL2 SF3B6 EIF4H LCMT1 PSMB4 MKS1 RPS27 LMAN2L RAD51AP2 ATXN7L2 ANAPC15 SMIM17 TIGD6 FBXL9P PYGO2 TMEM14C ZNF547 ZNRD2 RPL24 RECQL5 CDNF COA1 FCRLB
HNRNPA1P12 CNOT3 RPS7P4 ATG3 NHP2 RPS4XP6 RPL18A ARL16 C19orf81 ERI3 RPL7P9 RASL11B KLHDC2 DDAH2 CFAP184 HNRNPC COG8 NFKBIE PIERCE2 POLR1D CIDECP1 DCUN1D5 IL23A RP4-613B23.5 BYSL
MRPL49 AAR2 ZKSCAN4 TMEM86B ACP1 PRKRIP1 TMEM9 THAP4 SPSB2 PPP1CA GET4 BOD1 PRX FRAT1 ZNF184 UBL7 TPRN FDXACB1 NXNL1 RNPS1 ANKRD34A SRP68 NIT1 PMPCA LNP1
